microRNA set: SLC8A1
Species: Homo sapiens
Database: miEAA, NPInter mature

microRNAs (39):
- hsa-miR-632
- hsa-miR-181c-3p
- hsa-miR-452-3p
- hsa-miR-545-3p
- hsa-miR-557
- hsa-miR-34c-3p
- hsa-miR-541-3p
- hsa-miR-27a-3p
- hsa-miR-650
- hsa-miR-551b-3p
- hsa-miR-1231
- hsa-miR-570-3p
- hsa-miR-488-3p
- hsa-miR-299-3p
- hsa-miR-138-2-3p
- hsa-miR-412-3p
- hsa-miR-1193
- hsa-miR-27b-3p
- hsa-miR-2115-3p
- hsa-miR-507
- hsa-miR-3074-3p
- hsa-miR-654-3p
- hsa-miR-4288
- hsa-miR-432-3p
- hsa-miR-29b-2-5p
- hsa-miR-135a-5p
- hsa-miR-490-3p
- hsa-miR-493-3p
- hsa-miR-135b-3p
- hsa-miR-212-3p
- hsa-miR-3145-3p
- hsa-miR-103a-2-5p
- hsa-miR-132-3p
- hsa-miR-149-3p
- hsa-miR-345-5p
- hsa-miR-361-3p
- hsa-miR-660-5p
- hsa-miR-150-3p
- hsa-miR-592
